Organism: Mus musculus
Source: Alliance of Genome Resources curated wild-type expression
Aspect: anatomical structure

Genes expressed here (1):
- Spp1 (secreted phosphoprotein 1): (TS28, immunohistochemistry) PMID:26926046

Structure: biliary ductule
Identifier: EMAPA:37440
Parent terms: part of liver; part of biliary tract
